GO term: modification-dependent protein catabolic process
Species: Dictyostelium discoideum
Database: Gene Ontology annotations
Description: The chemical reactions and pathways resulting in the breakdown of a protein or peptide by hydrolysis of its peptide bonds, initiated by the covalent modification of the target protein.
Identifier: GO:0019941
Synonyms: modification-dependent protein breakdown; modification-dependent protein catabolism; modification-dependent protein degradation; modification-dependent proteolysis; modification-initiated protein catabolic process; modification-initiated protein catabolism
Parent terms: is a protein catabolic process; is a modification-dependent macromolecule catabolic process
Child terms with annotated genes: ubiquitin-dependent protein catabolic process (195); prenylated protein catabolic process (1); oxidation-dependent protein catabolic process (2)
Aspect: biological process
Evidence codes: IBA biological aspect of ancestor

Genes annotated directly: involved in, IBA (15):
nedd8l1, ubqB, ubqC, ubqG, ubqA, DDB_G0282441, ubqH, ubqD, nedd8, ubqJ, ubqO, ubqF, nedd8l2, ubqI, ubqN

Further genes annotated to more specific terms (198):
adrm1-1, adrm1-2, alxA, amfr, anapc1, anapc10, anapc11, anapc2, anapc3, anapc4, anapc5, anapc6, anapc8, armc8, ascc2, ascc3, atg12, atg5, atg9, cdc20, cdc26, cdh1, cnrK, CSN3, culA,
culB, culC, culD, culE, DDB_G0268536, DDB_G0268872, DDB_G0269022, DDB_G0269884, DDB_G0270130, DDB_G0270358, DDB_G0270416, DDB_G0270568, DDB_G0271348, DDB_G0271726, DDB_G0271798, DDB_G0271956, DDB_G0272202, DDB_G0272214, DDB_G0272975, DDB_G0274207, DDB_G0274795, DDB_G0274827, DDB_G0274829, DDB_G0274961, DDB_G0275005,
DDB_G0275145, DDB_G0275171, DDB_G0275415, DDB_G0275557, DDB_G0276047, DDB_G0276529, DDB_G0276793, DDB_G0277047, DDB_G0277053, DDB_G0277307, DDB_G0277577, DDB_G0277787, DDB_G0278063, DDB_G0278501, DDB_G0278671, DDB_G0278981, DDB_G0279003, DDB_G0279263, DDB_G0279265, DDB_G0279421, DDB_G0279425, DDB_G0280089, DDB_G0280091, DDB_G0280347, DDB_G0280895,
DDB_G0281595, DDB_G0281679, DDB_G0282185, DDB_G0282215, DDB_G0282241, DDB_G0282463, DDB_G0282479, DDB_G0283017, DDB_G0283425, DDB_G0283475, DDB_G0283893, DDB_G0283939, DDB_G0283983, DDB_G0284201, DDB_G0284325, DDB_G0284381, DDB_G0284889, DDB_G0285063, DDB_G0285177, DDB_G0285333, DDB_G0285705, DDB_G0285763, DDB_G0285987, DDB_G0286289, DDB_G0287201,
DDB_G0287221, DDB_G0287415, DDB_G0287799, DDB_G0287847, DDB_G0287859, DDB_G0288093, DDB_G0288313, DDB_G0288345, DDB_G0288453, DDB_G0288473, DDB_G0288683, DDB_G0289043, DDB_G0289583, DDB_G0290547, DDB_G0290985, DDB_G0291003, DDB_G0291011, DDB_G0291612, DDB_G0292046, DDB_G0292128, DDB_G0292302, DDB_G0292428, DDB_G0292642, DDB_G0292780, DDB_G0293498,
ddi1, ercc8, fbxA, fpaA, fpaB-1, fpaB-2, maea, mip1-1, mip1-2, nosA, npl4, psmA1, psmA2, psmA3, psmA4, psmA5, psmA6, psmA7, psmB1, psmB2, psmB3, psmB4-1, psmB4-2, psmB5, psmB6,
psmB7, psmC1, psmC2, psmC3, psmC4, psmC5, psmC6, psmD1, psmD11, psmD13, psmD14, psmD2, psmD3, psmD4, psmD6, psmD7, psmD8-1, psmD8-2, psmF1, rad6, rbrA, rbx1, rcbA, repE, rnf10,
rnf160, sonA, tipD, tom1, uae1, ubcB, ube2c, ube2s, ube2w, ube3a, uch1, uch2, ufd1, usp12, usp14, usp7, vps22, vps25, vps28, vps36, vps37, vps4, wdr23
